colorectal adenoma
Homo sapiens, GenCC gene-disease validity submissions

Identifier: MONDO:0005484

Genes (5):
- AXIN1 (axin 1): limited (autosomal dominant, Ambry Genetics)
- BRF1 (BRF1 general transcription factor IIIB subunit): limited (autosomal dominant, Ambry Genetics)
- BRIP1 (BRCA1 interacting DNA helicase 1): limited (autosomal dominant, Ambry Genetics)
- DSC2 (desmocollin 2): limited (autosomal dominant, Ambry Genetics)
- ZSWIM7 (zinc finger SWIM-type containing 7): limited (unknown, Ambry Genetics)
